Organism: Homo sapiens
Source: MSigDB 2026.2.Hs, KEGG legacy pathways

Members (108):
VAV2, CD3G, CDC42, LAT, TNF, ICOS, BCL10, IL5, PTPN6, NCK1, CD3D, IL10, PAK6, VAV3, PPP3CA, IKBKB, MAPK3, JUN, PPP3CC, PTPRC, NFKB1, CBLB, FYN, MAP3K14, VAV1,
KRAS, MAPK11, CDK4, PIK3CG, CD40LG, CHP2, CD8B, PRKCQ, MAPK9, LCP2, NFATC2, LCK, MAP3K8, PLCG1, NFATC4, CSF2, FOS, MAPK1, RAF1, CBL, PIK3CD, CBLC, PDCD1, MAP2K7, PAK2,
NFATC3, GRAP2, AKT2, PIK3CB, CD4, PAK5, CD3E, MAPK14, IKBKG, PPP3R2, GSK3B, MAPK13, NFKBIA, PIK3R5, ZAP70, NCK2, TEC, PIK3CA, NFKBIB, MAP2K1, IL2, PPP3CB, PIK3R3, RELA, MALT1,
SOS1, IL4, PAK4, HRAS, CD28, RHOA, PPP3R1, MAPK12, RASGRP1, CD8A, AKT3, MAP2K2, NRAS, GRB2, AKT1, NFATC1, ITK, PAK3, MAP3K7, DLG1, CHUK, CTLA4, PIK3R1, SOS2, CARD11,
IFNG, PDPK1, CHP1, PAK1, NFKBIE, PIK3R2, CD247, NFAT5

Gene set: KEGG_T_CELL_RECEPTOR_SIGNALING_PATHWAY
T cell receptor signaling pathway. Activation of T lymphocytes is a key event for an efficient response of the immune system. It requires the involvement of the T-cell receptor (TCR) as well as costimulatory molecules such as CD28. Engagement of these receptors through the interaction with a foreign antigen associated with major histocompatibility complex molecules and CD28 counter-receptors B7.1/B7.2, respectively, results in a series of signaling cascades. These cascades comprise an array of protein-tyrosine kinases, phosphatases, GTP-binding proteins and adaptor proteins that regulate generic and specialised functions, leading to T-cell proliferation, cytokine production and differentiation into effector cells.
Exact source: hsa04660
